Organism: Mus musculus (genes given as human orthologs)
Source: Harmonizome dataset Allen Brain Atlas Adult Mouse Brain Tissue Gene Expression Profiles
Set type: tissue
Association: gene-tissue associations by differential expression of gene across tissues
Measurement: gene expression by in situ hybridization

High expression (866):
GAL3ST2, PCSK5, FBXO48, PPARA, CBL, GBGT1, CDH16, CCL5, A3GALT2, PTPN1, RAB39B, ENTPD8, FSCN2, MATCAP1, TMEM69, ZBED5, PKP4, GADD45G, WDR25, STRA13, SH2D6, LARGE2, RNF183, GPRC5A, GUF1,
IGSF1, CLHC1, COX15, STXBP2, S100G, BBS1, TMEM87A, GJB4, MCTP1, GPR3, B3GNT3, SERPINA12, GOLGA4, IL5, MED9, GPR65, WNT5B, MYO3A, DMXL2, NFIB, TATDN3, CSN3, CHAC2, R3HDML, SLC9B1,
CS, SLC25A21, LYZL1, RDH12, AMBP, MKRN2OS, LIPF, PCDHGB1, ATXN3, MMP21, BCORL1, PRKCE, KANK1, CCN3, ISG20L2, GTPBP4, RAPSN, ALDH3A1, ERI1, SLC38A5, GBP3, KCNG2, ANGPTL4, OR1Q1, FIGLA,
SIRPB1, CST6, SCYL3, KIAA0040, CD274, MAP2K2, CLEC4A, TRAPPC3L, STXBP5, OSBPL11, FZD10, LIPT1, CHMP6, MARS2, C9orf43, PTPRS, SLC45A2, DDR2, LTBP1, CHST6, PIERCE1, PUS3, PRR15L, GDPD4, RASL12,
NUP210L, PSMA8, SLC35F1, C1QTNF3, UBE2K, SLC60A1, IL5RA, TOMM40, OCEL1, ARHGEF28, TCF15, HAS2, RAB44, CATSPERD, FBXO47, GRK3, C18ORF21, CACNA2D1, FAM3C, SOX17, CHN1, BMP3, TDRD6, SERPINA5, LRCH4,
OR52B2, ARL13A, TFPI2, TBX2, MAS1, AQP8, CDH13, USP51, ARPC1A, SEMA4B, POLR1H, GNPDA2, EMC2, FCN1, SEMA3A, VAC14, FTMT, METAP1, VPS29, CCNYL1, TAFA2, OR4K1, CCDC175, DHRS9, TXNDC17,
TEX264, MYOT, NCKAP1, TBC1D14, RIMS4, ZNF14, CPSF4L, RBM45, MATN2, BANK1, PNPLA5, CABIN1, PUM1, H3C15, HOXB4, OR7C1, NSUN3, STON2, SCP2D1, MNX1, FUCA2, FOSL2, COPZ1, ZDHHC11, HOXA6,
ZNF729, GDF15, KANSL1L, RANBP17, HAT1, IFNGR2, LRRC25, CDKN3, ZFP2, TENT4B, SLC30A10, SETDB1, PCDHA13, WDR17, HSPA1L, DNAJB9, NDST3, TNIK, NIPAL3, COX7A1, SLC35D2, NINJ2, CENPO, IPO5, MYH10,
TBC1D12, TRMT1, SUN3, MTFP1, MED13L, ISM1, MYBL1, HOOK1, HEATR5B, NDST4, LIPH, DUSP2, PIK3C2A, SNTA1, GTPBP2, ZNF778, INHBC, LRIT1, TAFA4, KCND1, AP1M2, PDGFC, FRZB, SYT5, SPATA25,
CD19, FOXRED2, WNT7B, SYDE2, NEUROG2, MBTPS2, EMP1, CNTN1, INTS10, METTL8, RALGPS1, KAT2A, HES1, GSTM1, VSTM2B, ABHD12, SLC12A1, SLC67A2, CLDN19, ARRDC5, SPACA1, MPDZ, TARBP2, PPP1R35, PRF1,
STX7, QTGAL, DNAJC19, PGLYRP3, XKR4, TFAP2E, NXPE4, FCER1G, SOX5, NDNF, IFT52, CASP9, KCNK9, ASTL, SUPT6H, ENDOG, GAS2L1, TAAR6, TUBGCP5, PLPP7, SLITRK4, MAP3K2, AGBL3, DHX9, DPP4,
PLCH1, SLC49A4, GKN1, TCAF1, SLC44A5, PTPRH, DUT, UBQLN3, HOXD13, CHST9, TCEANC, UBR3, OR10W1, AZIN1, METTL5, LYZL4, KRT17, COG3, CEACAM19, DDX6, PSME4, SYNGAP1, OR2T6, GCAT, NECTIN1,
ATP10B, TMEM127, SYT17, PGGHG, PRG3, RASA1, ORMDL2, BCL2A1, FAM50A, WNT7A, SCHIP1, GAREM1, LDLRAD3, IL4I1, NAA25, PCNX2, POLR2D, L3HYPDH, TSPAN31, TFF3, LYPLAL1, TMED7, BICDL2, RHOH, WDR33,
TMPRSS15, EXOC5, STMND1, NR0B2, GPATCH8, CNRIP1, CTTNBP2NL, AKAP14, ELF3, PSME3, ACSL4, NPC1L1, PTX4, RTN3, TMEM181, SMIM7, BAK1, SLCO1A2, TMEFF1, NME6, OXTR, NLGN1, TM4SF20, DDX3Y, MGAT4C,
ZNHIT2, CHRNA2, GABRR1, OR1I1, JPT1, NELL2, FBXL19, ARMC8, C5orf63, SHISA5, PGAP1, LRRC15, PHF13, OR13J1, SRSF9, ADAMTS13, PPFIBP1, OR1B1, ZNF518A, CDH17, PRICKLE2, NEIL2, TAF6L, RASGEF1A, EIF2S1,
MARCHF11, PIN1, ANKRD17, AVIL, FAM117B, MTR, UTP4, GNPTAB, TNN, CPSF1, MTMR6, MAP3K10, SLC35F3, FBXL14, ZNF469, PPP6C, ARF5, OR10A2, ZBTB33, NUBPL, GATC, ZFR, KRT15, RAB26, CDK13,
MESP1, UBA7, MED10, BAIAP2L2, KCNG1, JADE2, KCNIP3, ARPC3, CACNA1E, ALKBH1, CACNG8, BFSP2, OTX1, RORC, PRPSAP1, H2BW2, SNW1, GNAI1, ACOT4, PRSS12, VCL, PRDM4, WDR47, LAMA4, BRPF3,
ROCK1, GRIA3, GNG4, GBX1, B3GAT1, SBF2, DUOX1, CACNA1S, UCHL3, SNAPC2, SORCS2, MORN4, TM2D2, SH3BGRL3, NTPCR, PRKCG, ZMYND15, DSCAML1, ARHGAP42, WNT3, NCKAP1L, BMP2K, MAB21L3, ABCC6, CCAR1,
C8orf58, DCSTAMP, FGF4, ROGDI, ALX3, MXD4, HSPA4, S100A4, SLC7A7, DOCK8, C1QTNF4, TMEM40, TEAD4, GRIN1, ST3GAL5, BACE2, GRB2, ENDOU, LDHA, CCDC73, NMRK2, SLC2A8, ZNF266, BRF2, NLGN3,
TP53I13, MLLT11, UTS2B, DDOST, TTC38, ASB10, BLOC1S3, SF3B1, ASF1B, C11orf96, RAPGEF5, PTPRG, TRIM6, TMEM240, FAM227B, PIWIL2, NHP2, LGR6, ZWILCH, KCNH6, GPR141, AIPL1, ZNF786, SPATA33, METTL1,
SELENOV, ABR, SIRT7, CDKN2A, ITGBL1, TYW5, MMP7, SCRN3, KCTD13, CRYL1, GATA1, SLC35F5, CD180, PCK1, CLCN2, LAS1L, C12orf60, SLC75A1, RIPOR3, KIF2A, SH2D1A, PM20D2, ACBD4, SF3B2, ZNF865,
RASA2, CSNK2A1, TAS1R2, KCNK16, ITGB3BP, ERBB3, CLEC7A, IDS, PDE4A, CCNJ, C7, ADCK1, ARHGAP1, CSNK1G1, IFIT1, PPIL1, KRT75, SLC22A2, PLCD3, TNR, PLPBP, TMEM245, TICAM1, ACOT1, SERAC1,
RGS14, HARS2, HELT, ABI2, POLR1D, TMEM126A, PPP1R3B, RALA, HEPHL1, CCDC122, TAF12, TBCE, FAM180A, QRICH1, FAM91A1, IGSF21, GRIP1, TBK1, OR10S1, COA8, IRAG2, TEKT3, CYP2C9, SNCA, RABIF,
UBE2D3, PRKCA, CYCS, TMEM63C, CRABP1, OR1N2, USP37, UXT, LDLRAD4, ZMAT1, SLC25A14, HILPDA, MOV10L1, DLX4, SHC4, GPRIN1, ZIC3, KIAA0825, TPRG1, ACVR1C, KLHL34, ARPC5, CCDC185, THRA, OR14J1,
ARL15, MXD1, LIN54, CYSLTR2, AMPD1, TCHHL1, GABPA, HMOX1, C20orf173, LRP4, PTP4A3, IL36A, DYNLL1, FHL2, DDN, SH2D5, PTX3, GZMA, SCN3A, RAD50, LBR, NFXL1, B4GALT3, CRIP1, PCDHGA11,
CPA6, GUCY1B1, CREG2, GP1BA, RAB22A, SIX5, YPEL1, LY9, CCDC120, CFP, FRY, FTSJ3, TIPE1, PTGER3, NEK7, CRMP1, ELP4, ZNF365, KCNH3, ZBTB39, OR10C1, IQCF1, SEMA3G, TOR2A, TCP1,
ZNF697, CD177, ZNF408, SIAH1, KANK3, PLEKHA2, AANAT, PTPRT, TTLL6, LMOD3, CES5A, OR52L1, HIVEP3, PPP1R12A, DENND1A, HAS1, PAPSS1, HLA-A, ACAP2, FAM135B, FAM76A, SLCO4C1, ANKS3, FUBP3, MAN2B1,
CALN1, LYPD5, ETFBKMT, HTR7, AFG1L, OR1L8, COX19, FOXI1, FUT7, CRK, PDE1A, PLEK, TRIM40, C4orf17, CTSE, SMTN, PLB1, SLC40A1, NDUFC2, FMO2, PPP3R1, GPRC6A, ELFN2, VAMP2, CRYM,
SOX12, YDJC, PRPH2, YAP1, ESYT2, CASP4, NAGK, QSOX2, FIS1, LIN7A, CKLF, NDC80, SLA, SMNDC1, SLC66A1, IL31RA, FAR1, ELP5, GPAT3, CCER1, SCN2A, SNTG1, SPEG, RBM7, FBLN2,
GBP2, GNB3, MEI4, KCNT2, BDNF, PPM1E, RPS2, ING5, MFGE8, PNMA2, THEMIS, KPNA7, ASB11, OSR2, GDA, SYN2, CREB1, SMPD1, HAO2, RABGAP1, CDK18, PDSS2, CXXC1, KIF21B, STXBP5L,
CSMD1, PPT1, CIMAP1C, LAMC2, STYXL2, GRK5, ZBTB41, TRANK1, RNF186, PPP2CA, DAB1, MAN1C1, TNFAIP2, SRD5A2, NYAP1, NSG2, LRRC63, ZNF839, DNAJA4, OR1L6, SEC61B, VAMP5, TEX22, AK5, PFKP,
LTO1, GALNT7, PRDM10, ATP6V0C, B3GALT2, CEP89, NIPA2, RNF223, PHRF1, SLC35D4, DNM1, WHR1, PRPF38A, FER1L5, TAS2R31, CFAP90, DEUP1, SYF2, NMT2, MBD4, SCRT2, C6orf62, GNRH1, EMSY, PRP4K,
SAG, IGF1, BPIFA2, PIK3C3, ABI1, SLC10A7, UGT2A1, LGALS12, ADD1, MAGEB5, MTX2, KCNB2, OC90, TEDC1, GEMIN6, ACTG1, SH3GLB2, FTCD, DPYS, KLHL27, LOC100505767, SH3TC2, CETN2, PLEKHM3, OPCML,
BET1, NRROS, CXCL12, OR4Q3, LRATD1, NIPSNAP1, GUCY1A2, METTL9, PIERCE2, DEDD, CNR1, PPP1R3D, LINS1, MGAT4B, ALPK1, BRWD1, EHMT1, BECN1, SLC35A3, PPP1R2, GRIA1, ATP6V0B, CYP2C18, DDIT3, PCDH19,
RASL10A, MYCBP, TCEAL6, JAZF1, BRD10, ODAD2, ZSWIM6, SAMD8, CERCAM, ZBTB26, FAM47A, SLC22A14, LRP12, LANCL2, PARP1, OR56A4

Low expression (716):
CFAP57, ADGRG3, DPY19L2, TMEM154, IL6ST, CFAP276, GRK1, ESPNL, BCL2L14, LRRCC1, DRAM2, GEMIN7, KICS2, RNF170, TMEM160, CCDC13, YARS1, IMPG1, PROX2, GUCA2A, ALS2CL, SMO, NXT2, DNAJC12, SPINK5,
PNPLA7, ITK, UBE2I, FCGBP, ACER2, ESRP2, GSTO2, GCA, WFDC9, METTL15, CROT, MRGPRF, MCC, GPAM, GREB1, SLC7A10, HMG20B, SOX21, NR1I3, ALKBH2, ETFRF1, FZD9, TMEM208, GCK, CATSPER1,
DACH1, PGM3, TSSK3, PCOLCE2, PDCD1LG2, YIPF6, MOS, TMEM258, COPRS, HTR4, AEN, ZNF358, RAD1, PCDHB16, AMPD2, FBXO2, EI24, COL1A1, TRAM1L1, EVPL, IL1R1, PLEKHA4, SFTPD, CDYL, SYT8,
SLCO4A1, SPIDR, ADAP2, TIMM17B, SCN9A, MAP3K6, ST6GALNAC1, HES6, SDR9C7, RABEP2, USH1C, IFNG, CFAP119, CAVIN1, LRRC75B, CCR7, PRR15, AQP5, STARD10, GPLD1, STARD9, KRT13, FKBP7, CENPL, AEBP1,
DMC1, AFP, PMS1, TMPRSS11A, KLB, ZNHIT6, SLC35G1, ANKRD33, SPEF2, NKAPL, EPHA8, CD209, SPAG6, SDSL, PAXBP1, ASPG, SLC39A8, TIMP4, C2CD3, AGTR2, CYREN, PRODH2, NYX, ACTL9, CDKN2D,
PSKH1, LRRC32, NUDT12, ADPGK, TEN1, ELOVL2, SMG9, COXFA4L3, C1orf198, MAB21L1, CITED1, TRMO, STAT1, NDUFV3, NUMA1, NUDT17, TMT1B, RGS16, STAP2, SSTR5, DNAJC21, UTP11, IGFALS, NUP37, NUPR2,
SEPTIN6, FRRS1, UCP3, POMC, DCPH1, IL12RB1, TAS2R4, PTPRCAP, LCAT, OR52D1, WASHC4, TSFM, PRICKLE3, SOWAHD, RNASEH2C, SNIP1, ELOA, WDFY2, SLC4A2, KANK2, SLC34A2, PPARG, PRX, EDN3, ATG2A,
MRGPRX2, TRIM72, RUNDC3B, TNNI2, CYSRT1, NLRC3, SLC2A5, CCDC187, FADD, SLC16A6, SLC3A1, OLIG2, ITPKB, SALL2, HOXA9, CD151, GTF2A1L, ENAM, NAGA, BDKRB2, SCX, IQUB, LIPT2, FMC1, ZFAND1,
CRYBB1, FZD5, LTBP3, FOXO4, IL33, ANXA10, G0S2, RNF213, SEC16B, XPO4, RABL2A, ELOVL1, MLXIPL, REEP4, TKTL2, ACSM5, CXCR6, NFKBIB, PLCB2, LEPR, ALDH18A1, PRSS33, SHBG, WNT10B, MRPL54,
P2RX7, G6PC3, PRR5L, EBF1, PIGZ, ZFX, DLX5, GOSR1, DDX60, IFTAP, OFD1, SPG7, ADIPOR2, AIRE, LOXL2, FAM89A, SMIM19, OARD1, RBMS3, BAZ2B, MTUS1, CHRAC1, EPHX3, SGO1, RSPO4,
IDI1, GPR150, SYAP1, TRIM29, EEA1, TRIM28, KCNMB3, NID2, UPP1, CDKN1B, ADAD1, TGM5, GML, ART5, HSPB8, S100A9, TAF7L, EXOSC3, CDKN2AIP, CCR4, LSM6, SLC19A1, FGFR3, H1-2, DPPA5,
IP6K3, ATP7A, GGCT, FNTA, SH2D3C, TC2N, DTX3L, PPP1R14D, PTPN22, IL12B, ADGRE5, MRM1, ST8SIA6, RCBTB1, CYP4A22, ZFP92, SOFU1, FCRL1, NDUFB7, DIO1, NT5C1B, AGMAT, SH2B2, GGH, F2R,
BCO1, FBLN5, TMEM150B, PTRHD1, EPPK1, UBE2Q1, PHOX2B, MCM5, OCA2, SPATC1, GTSF1, SLC35G2, RORA, EDAR, DDX51, OLIG3, NLRP12, EFCAB9, DGCR2, PRAM1, TRIM7, UNC119B, CCL28, PHLDA2, HES3,
AP5Z1, RHBDF2, RDM1, COX6B2, MYL2, FGF1, OASL, MID1IP1, KIZ, CA5B, SNX9, FNTB, PLA2G4B, PGD, AP1S3, VSIG8, HPN, EIF2B3, HSPA12B, TFB1M, ACSBG1, CBLN1, MS4A5, KRT8, DOCK7,
CELSR1, HERC6, NCK1, GOLIM4, CFAP206, HOXD9, RHBDL2, BRAT1, CPA2, DNAJC3, CDCP2, TAOK2, POU2AF1, BANF2, CSRP3, PLA2R1, IZUMO3, LOC100652824, ERAL1, KIRREL1, EPHA1, SSTR3, ZCWPW2, MST1R, DENND4B,
TK1, TEX11, ARMC7, POGLUT1, CABLES1, TRAF3IP2, MAFG, GAS2, NAIF1, TMEM43, USPL1, PRR29, STYK1, OTUD7B, GCKR, CCR9, SHH, PLEKHS1, LHX4, CAD, TAT, ADAM32, FMN1, MAGEE2, ZNF566,
LRRC69, TNNI1, SH3BGRL, IRX2, LAMB2, PRR32, CYP4F22, CSTB, MUC5B, GRHPR, PTAFR, COMMD8, C15orf61, FBN2, IL20RA, CD40, AIFM2, RFTN2, NPEPL1, FAM149A, H1-6, NCR1, NPL, BLMH, CAPN13,
ANGPT2, SLC35E3, RECQL4, CHST3, CLCN5, PIGT, KAZALD1, EAF1, OXNAD1, TTC34, SCARF1, SAXO4, GBP4, AMMECR1L, PRSS42P, PLK1, MPP4, PLEKHA8, PPOX, ARRDC1, DEF6, HABP4, STAT5A, M6PR, NIM1K,
SLC9D1, TUFT1, NKIRAS2, FN1, ADGRG2, TAF13, PMEL, DAZ2, PXN, ATP2A3, FAM89B, FAM124B, PATL2, ZFHX4, CDHR5, SRP19, CCDC22, PRSS36, NAXE, C8orf82, TRIM56, FDXR, SINHCAF, SAMD15, FLYWCH2,
TTBK2, EIF2S3, TFAP2C, NFKBIE, KIF26B, MLYCD, SIGLEC9, NAGPA, TBX15, MYH14, CYP1A2, CRBN, IL2RA, SPTA1, KCTD18, BET1L, RBPMS2, KRT18, DNAI1, LBH, KATNIP, SLC30A8, CER1, LRSAM1, SERPINH1,
CREBL2, DSCC1, ARAP3, CDX4, ADAMTS14, CDH22, CHRM2, GCGR, ERICH6B, ARHGAP9, HAPLN4, EMB, PROSER1, TXLNG, TRPV6, RSRC1, IL1B, KCNJ10, OTX2, PHAF1, TTC12, TMEM37, PGLYRP1, DUSP29, LUZP2,
DCUN1D1, CIMAP2, HOGA1, RGS1, GLDN, GPR108, LETMD1, FAM167B, MOB2, DAP, ZSCAN10, APAF1, ABCA1, ALX1, CAPRIN2, ALKBH5, UBE2R2, ZC3H8, IKZF2, CDNF, RERE, HDDC3, LRG1, PKIB, MUCL3,
PALM2AKAP2, IL7R, KCNN4, TIPARP, C19orf81, KIF6, PSEN2, CCDC137, STOML3, HSPB6, MTHFD1L, TMEM213, HTRA2, AMIGO3, DVL3, GAREM2, ELF4, ZC3H12D, FHDC1, SLITRK6, HOATZ, CLDND2, ARL6IP6, TMEM59L, MSN,
NHS, YWHAZ, POP7, KATNA1, CFAP251, C1R, TMEM126B, FBRS, DSN1, PIGM, JADE1, FNDC11, OR51T1, LYSMD2, DENND2C, ATP1B2, SPEM1, EDA2R, ACBD6, ACSL3, CIITA, PGBDF, GPT, CBR3, PKHD1,
PYGL, WWTR1, PCNP, KCNJ14, ADCY10, C1QTNF12, PRKD1, EPHB2, ARHGEF40, SNRK, DYDC1, RCAN3, ALDH1A1, OAS3, VAMP8, YWHAH, FASN, KLK10, PIDD1, TAF1C, DUS1L, C11orf97, LIG1, BKGD, IL17D,
HMX3, BTD, HECA, FOXD2, TAL2, TBC1D31, SERPINI2, GUK1, EFEMP1, CCDC54, MCAT, COLGALT2, UACA, CTF1, KAT2B, ITGA6, HEPH, NFATC4, SLC39A14, COMMD2, TMEM11, ECE1, OPA3, GIP, TEKT1,
ANKRD55, AP4B1, OPRK1, TGIF2, SPAG9, FKBP14, CDK2AP1, LNPK, TMEM177, MICB, PGF, TPD52L3, ABHD10, LGALS4, CELA2A, SERINC4, ANGPT4, RDX, GPN1, AIRIM, SNCG, CCDC198, PPP4R1, RIMS3, MSR1,
GFRA4, TLX1, OCRL, CLK3, FBXW8, PLSCR5, ACTA1, HELB, CCDC82, SP1, ELK3, DELE1, CCKAR, DDI2, ACTN2, OGG1, TRIP4, CHODL, COL22A1, BACC1, LIPM, C2CD2, CFAP100, TIE1, CEP85,
LRRC39, TEX30, TTLL7, ADAMTSL2, MRPS24, LIPK, FAM20A, NHEJ1, ORC3, RHOG, ABRAXAS2, PHTF1, CTSK, CEP164, EPHB4, ITGAX

Set: Taenia tecta, dorsal part, layer 2
